Organism: Rattus norvegicus
Source: Rat Genome Database disease ontology annotations
Evidence codes: ISO sequence orthology

Genes annotated directly (1):
- Ift122 (intraflagellar transport 122): ISO from OMIM; ISO from ClinVar PMID:16199547

Disease: cranioectodermal dysplasia 1
A cranioectodermal dysplasia that has material basis in homozygous or compound heterozygous mutation in the IFT122 gene on chromosome 3q21.
Identifier: DOID:0080803
Synonyms: CED1; Levin syndrome I
Parent terms: is a cranioectodermal dysplasia
